cell migration in hindbrain
Danio rerio, FishEnrichr library Phenotype GeneRIF Predicted zscore

Set type: genes predicted for the term from their co-expression with genes already linked to it

Genes (35):
lgr4 popdc2 styxl2 hsp90aa1.2 mybpc1 ppp2r3a gas7a ryr1a myo18aa mef2ca rapsn gja2 agrn smyd1a tbx15 mylpfa nes cc2d2a slc6a5 ntrk3a chrnd gnrh2 appb myhz2 cav3
actn3a atp1a2a irx3a gpib agtpbp1 stac3 smyd1b mybpc2b pcdh17 pcdh1g18
